# metaphyseal dysplasia

Organism: Homo sapiens
Source: Harmonizome dataset DISEASES Text-mining Gene-Disease Association Evidence Scores
Set type: disease
Association: gene-disease associations from automated text-mining of biomedical literature
Measurement: association by text-mining

An osteochondrodysplasia that results_in thinning and the tendency to fracture located_in bone. (Human Disease Ontology, DOID_0080019)

Genes (56):
COL10A1, NKX3-2, PTHLH, CRELD2, PTH1R, SBDS, NR0B1, CDKN1C, COL2A1, PTH, WDR35, SEMA3A, COMP, ACP5, COL9A3, LHX4, MANF, SCTR, COL9A2, LTBP3, LTBP2, SOX3, OMD, HESX1, MC2R,
ATF2, COL11A2, COL11A2P1, MATN3, COL11A1, RNASEH1, AIRE, ALPG, ALPP, ALPL, FGFR3, GK, PDE4D, TRPV4, FGF23, NR5A1, P4HB, CKM, LAX1, VCAN, PCNA, HSPG2, POMC, DCN, SERPINH1,
RUNX2, GNAS, LOX, ADCY2, CALCA, CRH
